Organism: Mus musculus
Source: Rat Genome Database disease ontology annotations
Evidence codes: IGI genetic interaction; IMP mutant phenotype; ISO sequence orthology

Genes annotated directly (153):
- Mn1 (Mn1 proto-oncogene, transcriptional regulator): ISO from ClinVar PMID:25741868
- Zmiz1: ISO from ClinVar PMID:25741868
- Myh7: ISO from ClinVar PMID:25741868
- Rit1: ISO from ClinVar PMID:25049390
- Jag1: ISO from ClinVar PMID:25741868
- Satb2: ISO from ClinVar PMID:23788249
- Wbp11: ISO from ClinVar PMID:25741868
- Tcf21: susceptibility, ISO PMID:28346832
- Hecw2: ISO from ClinVar PMID:25741868
- Cited2: ISO from CTD
- Mefv (Mediterranean fever): ISO from ClinVar PMID:10090880
- Fto: ISO from ClinVar PMID:28492532
- Clcn1: ISO from ClinVar PMID:10430417
- Spen (spen family transcription repressor): ISO from ClinVar PMID:25741868
- Evc: ISO from ClinVar PMID:17576681; ISO PMID:29257216
- Tuba1a: ISO from ClinVar PMID:25741868
- Fras1: ISO from ClinVar PMID:24700879
- Robo2: IGI PMID:25691540
- Zfx: ISO from ClinVar PMID:25741868
- Tmem94 (transmembrane protein 94): ISO from ClinVar PMID:25741868
- Myo15a: ISO from ClinVar PMID:17546645
- Nkx2-5: ISO from CTD; ISO PMID:21165553
- Obsl1: ISO from ClinVar PMID:25741868
- Rmnd1: ISO from ClinVar PMID:28492532
- Puf60: ISO from ClinVar PMID:18059478
- Col11a1: ISO from ClinVar PMID:16199547
- Ube2i: ISO from ClinVar PMID:25741868
- Lins1: ISO from ClinVar PMID:25741868
- Tll1: ISO from ClinVar PMID:25741868
- Kmt2d: ISO from ClinVar PMID:16199547
- Gata6: ISO PMID:22407241; ISO PMID:23020118; ISO from ClinVar PMID:24385578
- Pdha1 (pyruvate dehydrogenase E1 alpha 1): ISO from ClinVar PMID:25741868
- Ankrd11: ISO from ClinVar PMID:28449295
- Sfxn4: ISO from ClinVar PMID:25741868
- Acvr1 (activin A receptor, type 1): IMP PMID:22536403
- Usp9x: ISO from ClinVar PMID:25741868
- Wapl: ISO from ClinVar PMID:25741868
- Zfpm2: IMP PMID:25196150
- Cr2: ISO from ClinVar PMID:22035880
- Slc25a1: ISO from ClinVar PMID:23393310
- Notch1: ISO from ClinVar PMID:25741868
- Lrp2: ISO from ClinVar PMID:25741868
- Flnc: ISO from ClinVar PMID:17576681
- Eftud2: ISO from ClinVar PMID:25741868
- Flna (filamin, alpha): ISO from ClinVar PMID:28492532
- Igf2: treatment, ISO PMID:21238444
- Notch2: ISO from ClinVar PMID:19445024
- Cep120: ISO from ClinVar PMID:25251415
- Sall4: ISO PMID:19619907; ISO from CTD PMID:30067223
- Mycn: ISO from ClinVar PMID:25741868
- Son: ISO from ClinVar PMID:25741868
- Sos1: ISO from ClinVar PMID:17143285
- Idua: ISO from ClinVar PMID:25741868
- Ehmt1: ISO from ClinVar PMID:28492532
- Pcsk5: ISO from CTD PMID:18519639
- Slc35a2: ISO from ClinVar PMID:25741868
- Fgfr2: IMP PMID:16687131; ISO from ClinVar PMID:10067911
- Eef1a2: ISO from ClinVar PMID:25741868
- Lama2: ISO from ClinVar PMID:25741868
- Sox11: ISO from ClinVar PMID:25741868
- Smarcb1: ISO from ClinVar PMID:23906836
- Flvcr1: ISO from ClinVar PMID:25741868
- Stat3: ISO from ClinVar PMID:25741868
- Chd8: ISO from ClinVar PMID:25741868
- Man2b1: ISO from ClinVar PMID:16199547
- Lztr1: ISO from ClinVar PMID:25741868
- Mecom: ISO from ClinVar PMID:25741868
- Stat1: ISO from ClinVar PMID:25741868
- Zc4h2: ISO from ClinVar PMID:25741868
- Yes1: ISO from CTD PMID:24478334
- Ets1: ISO from ClinVar PMID:25741868
- Hdac8: ISO from ClinVar PMID:25741868
- Pms2: ISO from ClinVar PMID:21376568
- Crebbp: ISO from ClinVar PMID:25741868
- Kdm3b: ISO from ClinVar PMID:25741868
- Meis2 (Meis homeobox 2): ISO from ClinVar PMID:25741868
- Nfatc1: susceptibility, ISO PMID:21499900; ISO PMID:23286482
- Hcfc1: ISO from ClinVar PMID:25741868
- Myh6: ISO from ClinVar PMID:25741868
- Tbx1: ISO PMID:22801995
- Cul9: ISO from ClinVar PMID:25741868
- Irf8: ISO from ClinVar PMID:32641753
- Pik3ca: ISO from ClinVar PMID:39434542
- Foxf1 (forkhead box F1): ISO from ClinVar PMID:25741868
- Pqbp1: ISO from ClinVar PMID:25741868
- Col1a1: ISO from ClinVar PMID:28492532
- Fbn2: ISO from ClinVar PMID:30311386
- Kdm1a: ISO from ClinVar PMID:25741868
- Flt4: ISO from ClinVar PMID:19002718
- Rps6ka3: ISO from ClinVar PMID:25741868
- Nsd2 (nuclear receptor binding SET domain protein 2): ISO from ClinVar PMID:23823660
- Syn1: ISO from ClinVar PMID:15071120
- Tgfbi: ISO from ClinVar PMID:11923233
- Kat6a: ISO from ClinVar PMID:17374998
- Tek (TEK receptor tyrosine kinase): ISO from ClinVar PMID:25741868
- Huwe1: ISO from ClinVar PMID:25741868
- Cntn6: ISO from ClinVar PMID:21681106
- Camk2a: ISO from ClinVar PMID:28135719
- Raf1: ISO from ClinVar PMID:17603482
- Mmp9: severity, ISO PMID:21238444
- Zfp532: ISO from ClinVar PMID:25741868
- Kmt2a: ISO from ClinVar PMID:25741868
- Mmachc: ISO from ClinVar PMID:19370762
- Tcf20: ISO from ClinVar PMID:25741868
- Cc2d2a (coiled-coil and C2 domain containing 2A): ISO from ClinVar PMID:16199547
- Tgfb3: ISO from ClinVar PMID:25741868
- Actl6a: ISO from ClinVar PMID:25741868
- Dock7: ISO from ClinVar PMID:25741868
- Kras (Kras proto-oncogene, GTPase): ISO from ClinVar PMID:16474405
- Fas: ISO from ClinVar PMID:28492532
- Steep1: ISO from ClinVar PMID:25741868
- Smad3: ISO from ClinVar PMID:25741868
- Actb: ISO from ClinVar PMID:25741868
- Arid1a: ISO from ClinVar PMID:25741868
- Rere: ISO from ClinVar PMID:25741868
- Slc2a10: ISO from ClinVar PMID:17935213
- Robo1: IMP PMID:25691540
- Aldh18a1: ISO from ClinVar PMID:25741868
- Slit2: IMP PMID:25691540
- Alx4 (aristaless-like homeobox 4): ISO from ClinVar PMID:19692347
- Ptpn11: ISO from ClinVar PMID:11704759
- mt-Tl1: ISO from ClinVar PMID:10799437
- Neb: ISO from ClinVar PMID:25741868
- Tmem208: ISO from ClinVar PMID:25741868
- Tbx5: ISO from ClinVar PMID:16183809
- Tbx20: ISO PMID:30084275
- Chd7 (chromodomain helicase DNA binding protein 7): ISO from ClinVar PMID:16763960
- Kynu: ISO from ClinVar PMID:25741868
- Gata4: ISO from CTD; ISO from ClinVar PMID:15863664
- Asah1: ISO from ClinVar PMID:24355074
- Gata5: IMP PMID:22536403; ISO PMID:22961344
- Cwc27: ISO from ClinVar PMID:25741868
- Cacna1f: ISO from ClinVar PMID:10900517
- Zbtb10: ISO from ClinVar PMID:25741868
- Nkx2-6: susceptibility, ISO PMID:25380965
- Gba1: ISO from ClinVar PMID:10079102
- Irx4: ISO from ClinVar PMID:25741868
- Afg3l2: ISO from ClinVar PMID:25741868
- Scn4a: ISO from ClinVar PMID:15596759
- Phip: ISO from ClinVar PMID:25741868
- Ugp2: ISO from ClinVar PMID:25741868
- Epo: ISO from CTD PMID:19337937
- Kat6b (K(lysine) acetyltransferase 6B): ISO from ClinVar PMID:25741868
- Atrx: ISO from ClinVar PMID:21267006
- Col1a2: ISO from ClinVar PMID:28492532
- Smarca4: ISO from ClinVar PMID:25741868
- Aldh7a1 (aldehyde dehydrogenase family 7, member A1): ISO from ClinVar PMID:25741868
- Adnp: ISO from ClinVar PMID:24531329
- Ep300: ISO from ClinVar PMID:25741868
- Ddx3x: ISO from ClinVar PMID:25741868
- Cldn5: ISO from ClinVar PMID:25741868
- Med12: ISO from ClinVar PMID:25741868
- Isl1: ISO PMID:23572340 | susceptibility, ISO PMID:24634231

Genes annotated directly: ISO from ClinVar (24):
- Myt1l (myelin transcription factor 1-like)
- Rab3gap2 (RAB3 GTPase activating protein subunit 2)
- Fat4 (FAT atypical cadherin 4)
- Erf (Ets2 repressor factor)
- Taf1 (TATA-box binding protein associated factor 1)
- Exoc3l2 (exocyst complex component 3-like 2)
- Smarce1 (SWI/SNF related BAF chromatin remodeling complex subunit E1)
- Snrnp200 (small nuclear ribonucleoprotein 200 (U5))
- Igdcc4 (immunoglobulin superfamily, DCC subclass, member 4)
- Sptbn4 (spectrin beta, non-erythrocytic 4)
- Atp1a3 (ATPase, Na+/K+ transporting, alpha 3 polypeptide)
- Kdm5b (lysine demethylase 5B)
- Trio (triple functional domain (PTPRF interacting))
- Pafah1b1 (platelet-activating factor acetylhydrolase, isoform 1b, subunit 1)
- Tgds (TDP-glucose 4,6-dehydratase)
- Mgat2 (mannoside acetylglucosaminyltransferase 2)
- Foxp4 (forkhead box P4)
- Kdm5a (lysine demethylase 5A)
- Kmt5b (lysine methyltransferase 5B)
- Naa15 (N(alpha)-acetyltransferase 15, NatA auxiliary subunit)
- Prkce (protein kinase C, epsilon)
- Dock3 (dedicator of cyto-kinesis 3)
- Aar2 (AAR2 splicing factor homolog)
- Zeb2 (zinc finger E-box binding homeobox 2)

Further genes annotated to more specific terms (80):
Dnah5 Scn2a Nipbl Ctnnb1 Gja1 Actn2 Pkd1l1 Cul7 Gria4 Mthfr Tpm1 Kmo Smarcal1 Mthfd1 Nr1d2 Cfc1 Mybpc3 Bmp5 Ccn1 Bmp10 Ece1 Map3k7 Fgf8 Ap4m1 Med13l
Bmp2 Invs Setd5 Hand2 Dnah11 mt-Co2 Ovol2 Creld1 Zmym2 Kat7 Dll4 Foxc1 Hey2 Ntf3 Ephb4 Srcap Dnaaf11 Kif1a Cfap46 Gdf1 Tspear Kdr Mks1 Nrp1 Add1
mt-Co3 Ift172 Itsn1 Ncdn Foxc2 Amotl1 Smad2 Phc1 Supt16 Sall1 Eln Bmp4 Hira Tbl1xr1 mt-Co1 Shh Dnaaf1 Dnah6 Tbx2 Bmp7 Gja5 Hdac2 Pign Celsr1 Sox5
Apob Glyr1 Foxh1 Slc39a14 Dock1

Disease: ventricular septal defect
A heart septal defect characterized by an opening in the interventricular septum, causing a shunt between ventricles.
Identifier: DOID:1657
Synonyms: congenital ventricular septal defect; interventricular septal defect; intraventricular septal defect; intraventricular septal defects; ventricular heart septal defects; ventricular septal abnormality
Parent terms: is a heart septal defect
Child terms with annotated genes: atrioventricular septal defect (29); Floating-Harbor syndrome (2); double outlet right ventricle (32); tetralogy of Fallot (71); Ventricular Septal Defect 3 (1); Ventricular Septal Defect 1 (5); Ventricular Septal Defect 2 (1); Common Ventricle (1)
